Organism: Saccharomyces cerevisiae S288C
Source: Saccharomyces Genome Database phenotype annotations

Genes whose perturbation gives this phenotype (1):
- AUA1 (Aua1p): dominant negative, classical genetics PMID:8497191

Phenotype: nutrient uptake: increased rate (L-histidine)
Parent terms: is a nutrient uptake: increased rate
